Organism: Homo sapiens
Source: Harmonizome dataset HMDB Metabolites of Enzymes
Set type: metabolite
Association: protein-metabolite associations by manual literature curation
Measurement: association by literature curation

Genes (7):
- ATP7A (ATPase copper transporting alpha)
- CCS (copper chaperone for superoxide dismutase)
- CYP1A2 (cytochrome P450 family 1 subfamily A member 2)
- CYP2D6 (cytochrome P450 family 2 subfamily D member 6 (gene/pseudogene))
- CYP3A4 (cytochrome P450 family 3 subfamily A member 4)
- HTR3A (5-hydroxytryptamine receptor 3A)
- HTR6 (5-hydroxytryptamine receptor 6)

Gene list: Ondansetron
Link: http://www.hmdb.ca/metabolites/HMDB05035
